acyltransferase activity, acyl groups converted into alkyl on transfer
Rattus norvegicus, Gene Ontology annotations

Catalysis of the transfer of an acyl group from one compound (donor) to another (acceptor), with the acyl group being converted into alkyl on transfer.

Identifier: GO:0046912
Synonyms: acyltransferase, acyl groups converted into alkyl on transfer; transferase activity, transferring acyl groups, acyl groups converted into alkyl on transfer
Parent terms: is a acyltransferase activity
Child terms with annotated genes: ATP citrate synthase activity (1); hydroxymethylglutaryl-CoA synthase activity (2); malate synthase activity (1); citrate synthase activity (1)
Aspect: molecular function
Evidence codes: IEA electronic annotation; ISO sequence orthology

Genes annotated directly (2):
- Acly (ATP citrate lyase): enables, IEA
- Cs (citrate synthase): enables, IEA; ISO

Further genes annotated to more specific terms (3):
- Hmgcs1 (3-hydroxy-3-methylglutaryl-CoA synthase 1)
- Hmgcs2 (3-hydroxy-3-methylglutaryl-CoA synthase 2)
- Clybl (citramalyl-CoA lyase)
